# HM13

Organism: Homo sapiens
Source: miEAA, NPInter mature

microRNAs (25):
- hsa-miR-1237-3p
- hsa-miR-1299
- hsa-miR-16-1-3p
- hsa-miR-185-3p
- hsa-miR-193b-3p
- hsa-miR-196a-3p
- hsa-miR-196b-3p
- hsa-miR-208a-3p
- hsa-miR-208b-3p
- hsa-miR-22-3p
- hsa-miR-330-3p
- hsa-miR-370-3p
- hsa-miR-423-5p
- hsa-miR-4306
- hsa-miR-4314
- hsa-miR-4328
- hsa-miR-4458
- hsa-miR-4500
- hsa-miR-491-3p
- hsa-miR-494-3p
- hsa-miR-499a-3p
- hsa-miR-548a-5p
- hsa-miR-588
- hsa-miR-7-2-3p
- hsa-miR-744-3p
